# Meckel's cartilage

Organism: Mus musculus
Source: Alliance of Genome Resources curated wild-type expression
Aspect: anatomical structure

Genes expressed here (484):
- Col11a2: (TS23, RNA in situ) PMID:9560475
- Tut7: (TS23, RNA in situ) PMID:21267068
- Tgfbr1: (TS23, immunohistochemistry) PMID:7641785; (TS21, immunohistochemistry) PMID:7641785
- Mmp2: (TS23, immunohistochemistry) PMID:17587297; (TS22, immunohistochemistry) PMID:17587297; 3 more
- Cpxm1: (TS24, RNA in situ) PMID:10073577
- Abtb1: (TS23, RNA in situ) PMID:21267068
- Mir770: (TS23, RNA in situ) PMID:21267068
- Igf2r: (TS21, RNA in situ) PMID:1319896
- Gli2: (TS20, RNA in situ) PMID:22178118
- Spp1: (TS26, RNA in situ) PMID:15305294; (TS24, immunohistochemistry) PMID:7785919
- Runx1: (TS22, RNA in situ) PMID:7647375; (TS21, RNA in situ) PMID:7647375; 2 more
- Cnmd: (TS24, RNA in situ) PMID:10213081; (TS24, RNA in situ) PMID:11680695
- Sulf2: (TS22, RNA in situ) PMID:20503373
- Pcyt1a: (TS23, RNA in situ) PMID:21267068
- 2310057M21Rik (RIKEN cDNA 2310057M21 gene): (TS23, RNA in situ) PMID:21267068
- Ndufv2: (TS23, RNA in situ) PMID:21267068
- Sned1: (TS21, knock-in reporter) PMID:33012048; (TS22, RNA in situ) PMID:15162516
- Bmp6: (TS25, RNA in situ) PMID:9486541
- Anxa3: (TS23, RNA in situ) PMID:21267068
- Olfml3: (TS23, RNA in situ) PMID:21267068
- Cadm1: (TS23, RNA in situ) PMID:21267068
- Ing4: (TS23, RNA in situ) PMID:21267068
- Acot6: (TS23, RNA in situ) PMID:21267068
- Casp12: (TS21, immunohistochemistry) PMID:33178702; (TS23, immunohistochemistry) PMID:33178702
- Kif4: (TS23, RNA in situ) PMID:21267068
- Epha7: (TS23, RNA in situ) PMID:8541219
- Col27a1: (TS23, RNA in situ) PMID:21267068
- Mir350: (TS23, RNA in situ) PMID:21267068
- Mir499: (TS23, RNA in situ) PMID:21267068
- Rab11fip4: (TS23, RNA in situ) PMID:21267068
- Pxylp1: (TS23, RNA in situ) PMID:21267068
- Vegfa: (TS26, RNA in situ) PMID:15305294
- S1pr1: (TS26, RNA in situ) PMID:9931453; (TS22, RNA in situ) PMID:9931453
- Mir505: (TS23, RNA in situ) PMID:21267068
- Pgk1: (TS23, RNA in situ) PMID:18228199; (TS26, RNA in situ) PMID:18228199
- Zbtb16: (TS20, RNA in situ) PMID:7623123
- Krt27: (TS23, RNA in situ) PMID:21267068
- Rgs7: (TS23, RNA in situ) PMID:21267068
- Cebpz: (TS23, RNA in situ) PMID:21267068
- Tmc5: (TS23, RNA in situ) PMID:21267068
- Dkk1: (TS22, RNA in situ) PMID:16195809; (TS24, RNA in situ) PMID:16195809
- Sema3a: (TS20, RNA in situ) PMID:21793640
- Pdcd7: (TS23, RNA in situ) PMID:21267068
- Adipor1: (TS23, RNA in situ) PMID:15939384
- Stmn3: (TS23, RNA in situ) PMID:21267068
- Timp1: (TS22, RNA in situ) PMID:9108368; (TS23, RNA in situ) PMID:21267068
- Ifngr1: (TS23, RNA in situ) PMID:21267068
- Smoc2: (TS22, RNA in situ) PMID:22152679
- Furin: (TS23, RNA in situ) PMID:21267068
- Tmem50b: (TS23, RNA in situ) PMID:21267068
- Cmklr1: (TS21, RNA in situ) PMID:9144535
- Mir34b: (TS23, RNA in situ) PMID:21267068
- Rrs1: (TS23, RNA in situ) PMID:21267068
- Magel2: (TS22, RNA in situ) PMID:27436578
- Scube3: (TS21, RNA in situ) PMID:17258941
- Becn1: (TS24, immunohistochemistry) PMID:23793984; (TS24, immunohistochemistry) PMID:22371349; 6 more
- Gpr19: (TS23, RNA in situ) PMID:21267068
- Nav1: (TS23, RNA in situ) PMID:21267068
- Ccl27al: (TS23, RNA in situ) PMID:21267068
- Col10a1: (TS24, immunohistochemistry) PMID:27260401; (TS26, RNA in situ) PMID:15305294
- Atp6v0a2 (ATPase, H+ transporting, lysosomal V0 subunit A2): (TS23, RNA in situ) PMID:21267068
- Gli3 (GLI-Kruppel family member GLI3): (TS20, RNA in situ) PMID:22178118; (TS22, RNA in situ) PMID:18816854; 1 more
- Tnfsf9: (TS23, RNA in situ) PMID:21267068
- Mtln: (TS23, RNA in situ) PMID:21267068
- Maf: (TS20, RNA in situ) PMID:12381733
- Lurap1l: (TS23, RNA in situ) PMID:21267068
- Fn1: (TS24, immunohistochemistry) PMID:8937746; (TS23, RNA in situ) PMID:15305294; 2 more
- Pcdhb10: (TS23, RNA in situ) PMID:21267068
- Lum: (TS24, immunohistochemistry) PMID:12128073
- Sec11a: (TS23, RNA in situ) PMID:21267068
- Shc2: (TS23, RNA in situ) PMID:21267068
- Itga10: (TS23, RNA in situ) PMID:21267068
- Tnfsf4: (TS23, RNA in situ) PMID:21267068
- Dlk1: (TS24, immunohistochemistry) PMID:30888503
- Bambi: (TS23, RNA in situ) PMID:21267068
- Kif5a: (TS23, RNA in situ) PMID:21267068
- Adrm1: (TS23, RNA in situ) PMID:21267068
- Rpl21: (TS24, RNA in situ) PMID:20043235
- Hpse: (TS23, RNA in situ) PMID:21267068
- Cyb561d2 (cytochrome b-561 domain containing 2): (TS23, RNA in situ) PMID:21267068
- Ngf: (TS21, immunohistochemistry) PMID:8907554
- Arsj: (TS22, RNA in situ) PMID:20503373
- Id3 (inhibitor of DNA binding 3): (TS22, RNA in situ) PMID:8922523; (TS22, RNA in situ) PMID:7547505
- Cdkl4: (TS23, RNA in situ) PMID:21267068
- Bcl2: (TS24, RT-PCR) PMID:22371349; (TS23, RT-PCR) PMID:22371349; 1 more
- Slc2a1: (TS23, RNA in situ) PMID:21267068
- Pfkfb3 (6-phosphofructo-2-kinase/fructose-2,6-biphosphatase 3): (TS23, RNA in situ) PMID:21267068
- Gpa33: (TS23, RNA in situ) PMID:21267068
- Vtn: (TS23, RNA in situ) PMID:21267068
- Mir721: (TS23, RNA in situ) PMID:21267068
- Fkbp7: (TS23, RNA in situ) PMID:21267068
- Ahr (aryl-hydrocarbon receptor): (TS22, immunohistochemistry) PMID:12068950; (TS21, immunohistochemistry) PMID:8589437
- Mir331: (TS23, RNA in situ) PMID:21267068
- Runx3: (TS23, RNA in situ) PMID:16761282; (TS21, RNA in situ) PMID:16761282; 1 more
- Tnfaip1: (TS23, RNA in situ) PMID:21267068
- Lgals3: (TS22, RNA in situ) PMID:7655085
- Reln: (TS20, RNA in situ) PMID:9337136
- Grem1: (TS23, RNA in situ) PMID:21267068
- Aldh1a3 (aldehyde dehydrogenase family 1, subfamily A3): (TS23, RNA in situ) PMID:21267068
- Iars1: (TS23, RNA in situ) PMID:21267068
- Oas1a: (TS23, RNA in situ) PMID:21267068
- Mir291a: (TS23, RNA in situ) PMID:21267068
- Mgll: (TS23, RNA in situ) PMID:21267068
- Pop4: (TS23, RNA in situ) PMID:21267068
- Gli1: (TS20, RNA in situ) PMID:22178118
- Mepe: (TS22, immunohistochemistry) PMID:26428891
- Serp1: (TS23, RNA in situ) PMID:21267068
- Cadps2: (TS23, RNA in situ) PMID:21267068
- Mapk1: (TS22, immunohistochemistry) PMID:18203667; (TS23, immunohistochemistry) PMID:18203667
- Thbs3: (TS20, immunohistochemistry) PMID:8288588; (TS26, RNA in situ) PMID:8288588
- Sox5: (TS20, RNA in situ) PMID:9755172
- Fzr1: (TS23, RNA in situ) PMID:21267068
- Prob1: (TS23, RNA in situ) PMID:21267068
- Emp3: (TS23, RNA in situ) PMID:21267068
- Fcgrt: (TS23, RNA in situ) PMID:21267068
- Apod: (TS23, RNA in situ) PMID:21267068
- Tob2: (TS23, RNA in situ) PMID:21267068
- Ccl27a: (TS23, RNA in situ) PMID:21267068
- Mir484: (TS23, RNA in situ) PMID:21267068
- Clmb: (TS23, RNA in situ) PMID:21267068
- Cd36: (TS23, RNA in situ) PMID:21267068
- Scyl1: (TS23, RNA in situ) PMID:21267068
- Plekhb1: (TS23, RNA in situ) PMID:21267068
- Igsf8: (TS23, RNA in situ) PMID:21267068
- Cnot7: (TS23, RNA in situ) PMID:21267068
- S1pr3: (TS26, RNA in situ) PMID:9931453
- Sim2: (TS21, RNA in situ) PMID:8661115
- Mir804: (TS23, RNA in situ) PMID:21267068
- Dync1i1: (TS21, RNA in situ) PMID:10049579
- Acan: (TS22, RNA in situ) PMID:9286593
- Unc5cl: (TS23, RNA in situ) PMID:21267068
- Tsga10ip: (TS23, RNA in situ) PMID:21267068
- Msrb3: (TS23, RNA in situ) PMID:21267068
- Matn4: (TS22, immunohistochemistry) PMID:11279097
- Dcbld1: (TS23, RNA in situ) PMID:21267068
- Mir671: (TS23, RNA in situ) PMID:21267068
- Dnajc18: (TS23, RNA in situ) PMID:21267068
- Spire2: (TS23, RNA in situ) PMID:21267068
- Mir503: (TS23, RNA in situ) PMID:21267068
- Hspa5: (TS24, immunohistochemistry) PMID:22527697; (TS21, immunohistochemistry) PMID:22527697; 1 more
- Adipor2: (TS23, RNA in situ) PMID:15939384
- Lhx4: (TS23, RNA in situ) PMID:21267068
- Lmbrd2 (LMBR1 domain containing 2): (TS23, RNA in situ) PMID:21267068
- Uqcr10: (TS23, RNA in situ) PMID:21267068
- Ofcc1: (TS22, RNA in situ) PMID:19766735
- Fbln7: (TS23, RNA in situ) PMID:21267068
- Mgp: (TS27, RNA in situ) PMID:7754814
- Zfp354c: (TS24, immunohistochemistry) PMID:12070276
- Pkd1: (TS22, RNA in situ) PMID:10213389
- Mdk: (TS21, immunohistochemistry) PMID:7867507
- Herc3: (TS23, RNA in situ) PMID:21267068
- Mir292: (TS23, RNA in situ) PMID:21267068
- Crygd: (TS23, RNA in situ) PMID:21267068
- Atosa: (TS23, RNA in situ) PMID:21267068
- Papss2: (TS21, RNA in situ) PMID:17436279; (TS24, RNA in situ) PMID:17436279; 1 more
- Mir540: (TS23, RNA in situ) PMID:21267068
- Mical3: (TS23, RNA in situ) PMID:21267068
- Wrnip1 (Werner helicase interacting protein 1): (TS23, RNA in situ) PMID:21267068
- Hand2: (TS26, RNA in situ) PMID:12729557; (TS21, RNA in situ) PMID:12729557
- Eda (ectodysplasin-A): (TS22, RNA in situ) PMID:11023871
- Foxp1: (TS23, RNA in situ) PMID:21267068
- Fgg: (TS23, RNA in situ) PMID:21267068
- Zfp24: (TS21, RNA in situ) PMID:18096443
- Cenps: (TS23, RNA in situ) PMID:21267068
- Tgfbr2: (TS21, immunohistochemistry) PMID:7641785; (TS23, immunohistochemistry) PMID:7641785; 1 more
- Mir29c: (TS23, RNA in situ) PMID:21267068
- Matn3: (TS23, RNA in situ) PMID:21267068
- Cd59a: (TS23, RNA in situ) PMID:21267068
- Msmo1: (TS23, RNA in situ) PMID:21267068
- Ihh: (TS26, RNA in situ) PMID:15305294
- Ets2 (Ets proto-oncogene 2, transcription factor): (TS23, RNA in situ) PMID:21267068
- Reck: (TS21, RNA in situ) PMID:17298979
- Tns2: (TS23, RNA in situ) PMID:21267068
- Fgfr3: (TS24, immunohistochemistry) PMID:27260401
- Fam20b: (TS24, RNA in situ) PMID:40362273; (TS22, RNA in situ) PMID:40362273; 1 more
- Slc22a6: (TS23, RNA in situ) PMID:21267068
- Stc1: (TS21, immunohistochemistry) PMID:10810309
- Spmip6: (TS23, RNA in situ) PMID:21267068
- Tbx22: (TS20, RNA in situ) PMID:12412015
- Tmem176a: (TS23, RNA in situ) PMID:21267068
- A530013C23Rik: (TS23, RNA in situ) PMID:21267068
- Ppp2r2b: (TS23, RNA in situ) PMID:21267068
- Trmt10a: (TS23, RNA in situ) PMID:21267068
- Ccn1 (cellular communication network factor 1): (TS21, RNA in situ) PMID:1419914
- Smagp: (TS23, RNA in situ) PMID:21267068
- Pthlh: (TS20, RNA in situ) PMID:8840192
- Hprt1: (TS23, RNA in situ) PMID:21267068
- Nrf1: (TS23, RNA in situ) PMID:21267068
- Ostc: (TS23, RNA in situ) PMID:21267068
- Id2: (TS22, RNA in situ) PMID:8922523
- Arhgap24: (TS23, RNA in situ) PMID:21267068
- Cdh13: (TS23, RNA in situ) PMID:21267068
- Cd40lg: (TS23, RNA in situ) PMID:21267068
- Sik3 (SIK family kinase 3): (TS23, RNA in situ) PMID:21267068
- Smad1: (TS22, immunohistochemistry) PMID:23891934; (TS20, immunohistochemistry) PMID:23891934; 1 more
- Dcun1d5: (TS23, RNA in situ) PMID:21267068
- Mir29b-2: (TS23, RNA in situ) PMID:21267068
- Pik3c3: (TS23, RNA in situ) PMID:21267068
- Map1lc3b: (TS25, immunohistochemistry) PMID:22371349; (TS24, RT-PCR) PMID:22371349; 4 more
- Ca2: (TS23, RNA in situ) PMID:21267068
- Rflna: (TS23, RNA in situ) PMID:21267068
- Aqp1: (TS23, RNA in situ) PMID:21267068
- Arhgap27: (TS23, RNA in situ) PMID:21267068
- Mmd: (TS23, RNA in situ) PMID:21267068
- Cldn11: (TS23, RNA in situ) PMID:21267068
- Odr4: (TS23, RNA in situ) PMID:21267068
- Sulf1: (TS22, RNA in situ) PMID:20503373
- Mir504: (TS23, RNA in situ) PMID:21267068
- Adk (adenosine kinase): (TS23, RNA in situ) PMID:21267068
- Mir320 (microRNA 320): (TS23, RNA in situ) PMID:21267068
- Mir450-1: (TS23, RNA in situ) PMID:21267068
- Sem1: (TS23, RNA in situ) PMID:21267068
- Fbxo4: (TS23, RNA in situ) PMID:21267068
- Slc16a1 (solute carrier family 16 (monocarboxylic acid transporters), member 1): (TS23, RNA in situ) PMID:21267068
- Col20a1: (TS23, RNA in situ) PMID:21267068
- Cycs: (TS23, RNA in situ) PMID:21267068
- Noa1: (TS23, RNA in situ) PMID:21267068
- 4921524J17Rik: (TS23, RNA in situ) PMID:21267068
- Sdc2 (syndecan 2): (TS23, RNA in situ) PMID:21267068
- Slc25a46 (solute carrier family 25, member 46): (TS23, RNA in situ) PMID:21267068
- Mia: (TS23, RNA in situ) PMID:21267068
- Ost4: (TS23, RNA in situ) PMID:21267068
- Stk36: (TS23, RNA in situ) PMID:21267068
- Mak16: (TS23, RNA in situ) PMID:21267068
- Mir763 (microRNA 763): (TS23, RNA in situ) PMID:21267068
- Pitx1: (TS21, RNA in situ) PMID:9226452
- Deaf1: (TS23, RNA in situ) PMID:21267068
- Ppl (periplakin): (TS23, RNA in situ) PMID:21267068
- S100a9: (TS23, RNA in situ) PMID:21267068
- Mmp9: (TS26, RNA in situ) PMID:15305294; (TS22, immunohistochemistry) PMID:17587297; 2 more
- Mir615: (TS23, RNA in situ) PMID:21267068
- Mir140: (TS23, RNA in situ) PMID:21267068
- Dpyd: (TS23, RNA in situ) PMID:21267068
- Gprin1: (TS23, RNA in situ) PMID:21267068
- Pla2g2e: (TS23, RNA in situ) PMID:21267068
- Foxc1: (TS23, RNA in situ) PMID:14512019; (TS20, RNA in situ) PMID:9545561; 1 more
- Tmc1: (TS23, RNA in situ) PMID:21267068
- mt-Atp6: (TS23, RNA in situ) PMID:21213027
- Col13a1: (TS23, RNA in situ) PMID:21267068
- Ube2e1: (TS22, RNA in situ) PMID:22783725; (TS24, RNA in situ) PMID:22783725
- Wls: (TS21, RNA in situ) PMID:20549736; (TS22, immunohistochemistry) PMID:20549736; 2 more
- Acp5: (TS23, RNA in situ) PMID:21267068
- Unc5a: (TS23, RNA in situ) PMID:21267068
- Rerg: (TS23, RNA in situ) PMID:21267068
- Pitx3: (TS22, RNA in situ) PMID:9620774
- Elmo3: (TS23, RNA in situ) PMID:21267068
- H2-T22: (TS23, RNA in situ) PMID:21267068
- Thbs2 (thrombospondin 2): (TS21, immunohistochemistry) PMID:10669089; (TS23, immunohistochemistry) PMID:9705966; 1 more
- Zeb2: (TS24, RNA in situ) PMID:22350174; (TS21, RNA in situ) PMID:22350174; 1 more
- Sox9: (TS20, RNA in situ) PMID:20025746; (TS20, RNA in situ) PMID:12381733; 7 more
- Sec16b (SEC16 homolog B, endoplasmic reticulum export factor): (TS23, RNA in situ) PMID:21267068
- Akr1c6: (TS23, RNA in situ) PMID:21267068
- Hspg2: (TS22, immunohistochemistry) PMID:26428891
- Mthfd1l: (TS23, RNA in situ) PMID:21267068
- Bhlhb9: (TS23, RNA in situ) PMID:21267068
- Fkbp14: (TS23, RNA in situ) PMID:21267068
- Lrrc42: (TS23, RNA in situ) PMID:21267068
- Gaa: (TS23, RNA in situ) PMID:21267068
- Mvk (mevalonate kinase): (TS23, RNA in situ) PMID:21267068
- Zfp469: (TS23, RNA in situ) PMID:21267068
- Mospd2: (TS23, RNA in situ) PMID:21267068
- Mir93: (TS23, RNA in situ) PMID:21267068
- Cytl1: (TS21, RNA in situ) PMID:15031101; (TS23, RNA in situ) PMID:21267068
- Sgms2: (TS23, RNA in situ) PMID:21267068
- Timcc: (TS23, RNA in situ) PMID:21267068
- Arsi: (TS22, RNA in situ) PMID:20503373
- 1810055G02Rik: (TS23, RNA in situ) PMID:21267068
- Tgif2: (TS20, RNA in situ) PMID:15749073; (TS23, RNA in situ) PMID:15749073
- Btg3: (TS22, RNA in situ) PMID:9632145
- Ttc16 (tetratricopeptide repeat domain 16): (TS23, RNA in situ) PMID:21267068
- Actrt2: (TS23, RNA in situ) PMID:21267068
- Eif3i: (TS24, immunohistochemistry) PMID:22260994
- U2af1: (TS23, RNA in situ) PMID:21267068
- Cit: (TS23, RNA in situ) PMID:21267068
- Lars1: (TS23, RNA in situ) PMID:21267068
- Mir700: (TS23, RNA in situ) PMID:21267068
- Peli2 (pellino 2): (TS23, RNA in situ) PMID:21267068
- Cops7b: (TS23, RNA in situ) PMID:21267068
- Nupr1: (TS23, RNA in situ) PMID:21267068
- Evc2: (TS24, RNA in situ) PMID:23239958; (TS23, immunohistochemistry) PMID:27164562
- Grm4: (TS23, RNA in situ) PMID:21267068
- Tor1aip2: (TS24, RNA in situ) PMID:20623326
- Shc4: (TS24, immunohistochemistry) PMID:21117147
- Nexmif: (TS23, RNA in situ) PMID:21267068
- Satb2: (TS20, RNA in situ) PMID:21089028; (TS21, RNA in situ) PMID:21089028
- Bmp2: (TS21, RNA in situ) PMID:8651889; (TS20, knock-in reporter) PMID:29198724; 1 more
- Mir493: (TS23, RNA in situ) PMID:21267068
- Os9 (amplified in osteosarcoma): (TS23, RNA in situ) PMID:21267068
- Lypd10: (TS23, RNA in situ) PMID:21267068
- Col15a1: (TS20, immunohistochemistry) PMID:11827796; (TS22, immunohistochemistry) PMID:11827796
- Ubxn10: (TS23, RNA in situ) PMID:21267068
- Plcg2: (TS23, RNA in situ) PMID:21267068
- Mir218-2: (TS23, RNA in situ) PMID:21267068
- Trpv4: (TS23, RNA in situ) PMID:21267068
- Mir326: (TS23, RNA in situ) PMID:21267068
- Gata6: (TS20, RNA in situ) PMID:18191120
- Mir501: (TS23, RNA in situ) PMID:21267068
- Prrc1: (TS23, RNA in situ) PMID:21267068
- Col2a1: (TS21, RNA in situ) PMID:8405667; (TS21, RNA in situ) PMID:15031101; 14 more
- Htr2a: (TS23, immunohistochemistry) PMID:10978843
- Bcl9l: (TS23, RNA in situ) PMID:21267068
- Golgb1: (TS21, immunohistochemistry) PMID:28509431
- Dazap2: (TS23, RNA in situ) PMID:21267068
- Nfatc2: (TS21, immunohistochemistry) PMID:28172997
- Plekha2: (TS23, RNA in situ) PMID:21267068
- Brpf3: (TS23, RNA in situ) PMID:21267068
- Mettl22: (TS23, RNA in situ) PMID:21267068
- Mki67: (TS24, immunohistochemistry) PMID:27260401
- Pard6g: (TS23, RNA in situ) PMID:21267068
- Mapk8ip2: (TS23, RNA in situ) PMID:21267068
- Zfp553: (TS23, RNA in situ) PMID:21267068
- Zeb1: (TS22, RNA in situ) PMID:22350174; (TS21, RNA in situ) PMID:22350174; 1 more
- Alpl: (TS23, RNA in situ) PMID:21267068
- Tyrp1: (TS23, RNA in situ) PMID:21267068
- Foxf1: (TS20, knock-in reporter) PMID:12711542
- Mir434: (TS23, RNA in situ) PMID:21267068
- Plp2: (TS23, RNA in situ) PMID:21267068
- Mir218-1: (TS23, RNA in situ) PMID:21267068
- Stbd1: (TS23, RNA in situ) PMID:21267068
- Mcfd2 (multiple coagulation factor deficiency 2): (TS23, RNA in situ) PMID:21267068
- Suz12: (TS23, RNA in situ) PMID:21267068
- Cd248 (CD248 antigen, endosialin): (TS23, RNA in situ) PMID:21267068
- Zfp422: (TS22, immunohistochemistry) PMID:12952191; (TS21, immunohistochemistry) PMID:12952191; 2 more
- E330013P04Rik: (TS23, RNA in situ) PMID:21267068
- Caly: (TS23, RNA in situ) PMID:21267068
- Vkorc1: (TS23, RNA in situ) PMID:21267068
- Bmpr1b: (TS20, RNA in situ) PMID:7750489
- Mfge8: (TS23, RNA in situ) PMID:21267068
- Bicc1: (TS20, RNA in situ) PMID:11231089
- Marchf2: (TS23, RNA in situ) PMID:21267068
- Cd70: (TS23, RNA in situ) PMID:21267068
- Iho1: (TS23, RNA in situ) PMID:21267068
- Smad9: (TS21, immunohistochemistry) PMID:23891934; (TS22, immunohistochemistry) PMID:23891934; 1 more
- Prdm16: (TS20, RNA in situ) PMID:19853285
- Gmds: (TS23, RNA in situ) PMID:21267068
- Tmed3 (transmembrane p24 trafficking protein 3): (TS23, RNA in situ) PMID:21267068
- P3h1: (TS20, RNA in situ) PMID:19652424
- Irf6: (TS26, immunohistochemistry) PMID:30684382
- Apba2: (TS23, RNA in situ) PMID:21267068
- Ces1g: (TS23, RNA in situ) PMID:21267068
- Mmp13: (TS22, immunohistochemistry) PMID:17587297; (TS25, RNA in situ) PMID:7768998; 2 more
- Vegfb: (TS23, immunohistochemistry) PMID:10340753; (TS25, immunohistochemistry) PMID:10340753; 2 more
- Pdx1: (TS23, RNA in situ) PMID:21267068
- Ramp1: (TS23, RNA in situ) PMID:21267068
- Rit1: (TS23, RNA in situ) PMID:21267068
- Il17rc: (TS23, RNA in situ) PMID:21267068
- Gja1: (TS24, RNA in situ) PMID:7771689
- Upk2: (TS23, RNA in situ) PMID:21267068
- Nkx3-2: (TS21, RNA in situ) PMID:9256352; (TS20, RNA in situ) PMID:9256352
- Cenpo: (TS23, RNA in situ) PMID:21267068
- Zc3h7a: (TS23, RNA in situ) PMID:21267068
- Cyfip2: (TS23, RNA in situ) PMID:21267068
- Nog: (TS20, RNA in situ) PMID:20727875; (TS20, RNA in situ) PMID:17164417; 6 more
- Pcdhga12: (TS23, RNA in situ) PMID:21267068
- Epha2: (TS22, immunohistochemistry) PMID:8183555
- Ptch2 (patched 2): (TS22, immunohistochemistry) PMID:34979374; (TS20, RNA in situ) PMID:34979374; 2 more
- Pop5: (TS23, RNA in situ) PMID:21267068
- Zcchc3: (TS23, RNA in situ) PMID:21267068
- Klf2: (TS23, RNA in situ) PMID:21267068
- Dipk2a: (TS22, RT-PCR) PMID:18651652; (TS22, RNA in situ) PMID:18651652; 2 more
- Frzb: (TS23, RNA in situ) PMID:21267068
- Smo: (TS22, immunohistochemistry) PMID:21859383; (TS20, RNA in situ) PMID:21859383; 1 more
- Podn: (TS23, RNA in situ) PMID:21267068
- Ehd4: (TS23, RNA in situ) PMID:21267068
- Ptgfr: (TS23, RNA in situ) PMID:21267068
- Pde1b: (TS23, RNA in situ) PMID:21267068
- P4ha2: (TS23, RNA in situ) PMID:21267068
- Mir34c: (TS23, RNA in situ) PMID:21267068
- Mapk3: (TS22, immunohistochemistry) PMID:18203667; (TS23, immunohistochemistry) PMID:18203667
- Ifi205: (TS23, RNA in situ) PMID:21267068
- Fbln2: (TS21, RNA in situ) PMID:8850569; (TS20, RNA in situ) PMID:8850569
- Clca2: (TS23, RNA in situ) PMID:21267068
- Srpx2: (TS23, RNA in situ) PMID:21267068
- Mir509: (TS23, RNA in situ) PMID:21267068
- Mir668: (TS23, RNA in situ) PMID:21267068
- Trmt112: (TS24, RNA in situ) PMID:22685353
- Foxi1: (TS23, RNA in situ) PMID:21267068
- C1qtnf3: (TS24, RNA in situ) PMID:21371032; (TS23, RNA in situ) PMID:11071891; 1 more
- Mir697: (TS23, RNA in situ) PMID:21267068
- P4ha1: (TS23, RNA in situ) PMID:21267068
- Itpr3: (TS23, RNA in situ) PMID:21267068
- Wwp2: (TS23, RNA in situ) PMID:21267068
- Haus4: (TS23, RNA in situ) PMID:21267068
- Pdgfrl: (TS23, RNA in situ) PMID:21267068
- Cfap119: (TS23, RNA in situ) PMID:21267068
- Irx5: (TS23, RNA in situ) PMID:21267068
- Dlk2: (TS24, immunohistochemistry) PMID:30888503
- Atp6v0e (ATPase, H+ transporting, lysosomal V0 subunit E): (TS23, RNA in situ) PMID:21267068
- Tnfsf12: (TS23, RNA in situ) PMID:21267068
- Tbcc: (TS23, RNA in situ) PMID:21267068
- Lrrcc1: (TS23, RNA in situ) PMID:21267068
- Rarg: (TS23, RNA in situ) PMID:21267068
- Acsbg1: (TS23, RNA in situ) PMID:21267068
- Htr2b: (TS23, immunohistochemistry) PMID:10978843; (TS25, immunohistochemistry) PMID:10978843
- Slc10a7: (TS22, RNA in situ) PMID:30082715
- Fgf9: (TS21, RNA in situ) PMID:33959039
- Tgfb1: (TS23, RNA in situ) PMID:21267068; (TS20, RNA in situ) PMID:15305294; 1 more
- Ebi3: (TS23, RNA in situ) PMID:21267068
- Tbrg1: (TS23, RNA in situ) PMID:21267068
- Ssr4: (TS23, RNA in situ) PMID:21267068
- Guca2a: (TS23, RNA in situ) PMID:21267068
- Tcam1: (TS23, RNA in situ) PMID:21267068
- Bmp7: (TS20, RNA in situ) PMID:23891934; (TS21, RNA in situ) PMID:7490098
- Mir300: (TS23, RNA in situ) PMID:21267068
- Hopx: (TS21, immunohistochemistry) PMID:14516659
- Myo19: (TS23, RNA in situ) PMID:21267068
- Klk7: (TS23, RNA in situ) PMID:21267068
- Fam114a1: (TS23, RNA in situ) PMID:21267068
- Tgfbi: (TS21, RNA in situ) PMID:10913330
- Stk35 (serine/threonine kinase 35): (TS23, RNA in situ) PMID:21267068
- Acvr1: (TS22, immunohistochemistry) PMID:15037318
- Gdf5: (TS22, RNA in situ) PMID:11702786
- Commd9: (TS23, RNA in situ) PMID:21267068
- Dad1: (TS23, RNA in situ) PMID:21267068
- Sult1c2: (TS23, RNA in situ) PMID:21267068
- Sox6: (TS20, RNA in situ) PMID:9755172
- Ccn2: (TS23, RNA in situ) PMID:15305294; (TS20, RNA in situ) PMID:17164417; 2 more
- Hand1: (TS22, knock-in reporter) PMID:20882677
- Bsg: (TS22, immunohistochemistry) PMID:20369361
- Ndrg2: (TS23, immunohistochemistry) PMID:16520977
- Fas: (TS27, immunohistochemistry) PMID:16652108
- Ss18l2: (TS23, RNA in situ) PMID:21267068
- Kcnmb1: (TS23, RNA in situ) PMID:21267068
- Zc3h18: (TS23, RNA in situ) PMID:21267068
- Foxc2: (TS20, RNA in situ) PMID:33667029; (TS20, RNA in situ) PMID:9409679; 2 more
- Erp29: (TS23, RNA in situ) PMID:21267068
- Hs3st1: (TS23, RNA in situ) PMID:21267068
- Six2: (TS21, RNA in situ) PMID:20515681
- Morc1: (TS23, RNA in situ) PMID:21267068
- Slc36a2: (TS23, RNA in situ) PMID:21267068
- Smad2: (TS20, immunohistochemistry) PMID:12799085
- Matn1 (matrilin 1, cartilage matrix protein): (TS23, RNA in situ) PMID:21267068
- Copb1: (TS23, RNA in situ) PMID:21267068
- Mir450-2: (TS23, RNA in situ) PMID:21267068
- Atp13a5: (TS23, RNA in situ) PMID:21267068
- Akirin1: (TS23, RNA in situ) PMID:21267068
- Smad5: (TS20, immunohistochemistry) PMID:23891934; (TS22, immunohistochemistry) PMID:23891934; 1 more
- Id1: (TS22, RNA in situ) PMID:8922523
- Casp3: (TS24, immunohistochemistry) PMID:22371349; (TS23, immunohistochemistry) PMID:22371349; 1 more
- Sf3b4: (TS23, RNA in situ) PMID:31900962
- Tcof1: (TS23, RNA in situ) PMID:21267068
- Col11a1: (TS24, RNA in situ) PMID:8563024; (TS22, RNA in situ) PMID:8563024; 1 more
- Fam91a1: (TS23, RNA in situ) PMID:21267068
- Mir29b-1: (TS23, RNA in situ) PMID:21267068
- Rnf144b: (TS23, RNA in situ) PMID:21267068
- Pcolce2: (TS23, RNA in situ) PMID:12393877; (TS23, RNA in situ) PMID:21267068
- Bdh1: (TS23, RNA in situ) PMID:21267068
- Golga5: (TS23, immunohistochemistry) PMID:28509431
- Fkbp1a (FK506 binding protein 1a): (TS23, RNA in situ) PMID:21267068
- Fam163b: (TS23, RNA in situ) PMID:21267068
- Preb: (TS22, RNA in situ) PMID:10704286; (TS23, RNA in situ) PMID:21267068
- Aprt (adenine phosphoribosyl transferase): (TS23, RNA in situ) PMID:21267068
- Runx2: (TS21, RNA in situ) PMID:14654219
- Gucy1a1: (TS23, RNA in situ) PMID:21267068
- Yipf5: (TS23, RNA in situ) PMID:21267068
- Fam174b (family with sequence similarity 174, member B): (TS23, RNA in situ) PMID:21267068
- Plk4: (TS23, RNA in situ) PMID:21267068
- Mdfi: (TS23, RNA in situ) PMID:21267068
- Gale: (TS23, RNA in situ) PMID:21267068
- Erg: (TS21, RNA in situ) PMID:10704859
- Tmsb15l: (TS23, RNA in situ) PMID:21267068
- Colec11: (TS21, immunohistochemistry) PMID:21258343
- Chad: (TS23, RNA in situ) PMID:21267068
- Prickle1: (TS21, RNA in situ) PMID:23420014
- Cdh2: (TS23, RNA in situ) PMID:21267068
- Tiam2: (TS22, RNA in situ) PMID:10364228
- Erp44: (TS23, RNA in situ) PMID:21267068
- Nans: (TS23, RNA in situ) PMID:21267068
- Tgm2: (TS23, RNA in situ) PMID:21267068
- Zfp932: (TS23, RNA in situ) PMID:21267068
- Mir291b: (TS23, RNA in situ) PMID:21267068
- Klf9: (TS23, RNA in situ) PMID:21267068
- Cul7: (TS23, RNA in situ) PMID:21267068
- Mir497: (TS23, RNA in situ) PMID:21267068
- Gsc: (TS22, RNA in situ) PMID:8101169
- Aldoart2: (TS23, RNA in situ) PMID:21267068
- Scn5a: (TS23, RNA in situ) PMID:21267068
- Gadd45b: (TS23, RNA in situ) PMID:21267068
- Apc2: (TS23, RNA in situ) PMID:21267068
- Rbm47: (TS23, RNA in situ) PMID:21267068
- Nfatc1: (TS21, immunohistochemistry) PMID:28172997
- Stard3nl: (TS23, RNA in situ) PMID:21267068
- Fabp3: (TS23, RNA in situ) PMID:21267068
- Mir375: (TS23, RNA in situ) PMID:21267068

Identifier: EMAPA:17635
Parent terms: is a sensory organ cartilage; part of mandibular process; part of lower jaw
